Organism: Candida dubliniensis CD36
Source: Gene Ontology annotations
Aspect: molecular function
Evidence codes: IEA electronic annotation

Genes annotated directly (1):
- MCM1 (transcription factor): enables, IEA

Further genes annotated to more specific terms (7):
SWI6, CAP1, CD36_41800, SWI4, SKN7, TBP1, BRF1

GO term: cis-regulatory region sequence-specific DNA binding
Binding to a specific upstream regulatory DNA sequence (transcription factor recognition sequence or binding site, located in cis relative to the transcription start site (i.e., on the same strand of DNA) of a gene transcribed by some RNA polymerase. Cis-regulatory sites are often referred to as a sequence motifs, enhancers, or silencers.
Identifier: GO:0000987
Parent terms: is a transcription cis-regulatory region binding
Child terms with annotated genes: RNA polymerase II cis-regulatory region sequence-specific DNA binding (4); RNA polymerase III cis-regulatory region sequence-specific DNA binding (3)
